abnormally wholly dorsalized epaxial muscle
Xenopus laevis, Xenbase phenotype annotations

Abnormal(ly) wholly dorsalized of epaxial muscle (Temporary definition).

Identifier: XPO:0115651

Genes whose perturbation gives this phenotype (2):
- lbx1.L (ladybird homeobox 1 L homeolog): morpholino injection PMID:16339190
- lbx1.S (ladybird homeobox 1 S homeolog): morpholino injection PMID:16339190
